Organism: Homo sapiens
Source: Harmonizome dataset KEGG Pathways
Set type: pathway
Association: protein-pathway associations from curated pathways
Measurement: association by literature curation

Genes (131):
- ACACB (acetyl-CoA carboxylase beta)
- PRKX (protein kinase cAMP-dependent X-linked catalytic subunit)
- PIK3R3 (phosphoinositide-3-kinase regulatory subunit 3)
- SORBS1 (sorbin and SH3 domain containing 1)
- MAPK1 (mitogen-activated protein kinase 1)
- MKNK1 (MAPK interacting serine/threonine kinase 1)
- PCK1 (phosphoenolpyruvate carboxykinase 1)
- PYGL (glycogen phosphorylase L)
- G6PC2 (glucose-6-phosphatase catalytic subunit 2)
- SOCS4 (suppressor of cytokine signaling 4)
- PYGM (glycogen phosphorylase, muscle associated)
- IRS2 (insulin receptor substrate 2)
- PCK2 (phosphoenolpyruvate carboxykinase 2, mitochondrial)
- TRIP10 (thyroid hormone receptor interactor 10)
- GYS2 (glycogen synthase 2)
- SREBF1 (sterol regulatory element binding transcription factor 1)
- CALM3 (calmodulin 3)
- INSR (insulin receptor)
- GRB2 (growth factor receptor bound protein 2)
- PHKA1 (phosphorylase kinase regulatory subunit alpha 1)
- SHC3 (SHC adaptor protein 3)
- CALML6 (calmodulin like 6)
- INS (insulin)
- CALM2 (calmodulin 2)
- PRKAR2B (protein kinase cAMP-dependent type II regulatory subunit beta)
- PPP1CC (protein phosphatase 1 catalytic subunit gamma)
- GCK (glucokinase)
- PHKG1 (phosphorylase kinase catalytic subunit gamma 1)
- AKT1 (AKT serine/threonine kinase 1)
- PRKAR2A (protein kinase cAMP-dependent type II regulatory subunit alpha)
- AKT2 (AKT serine/threonine kinase 2)
- PIK3CD (phosphatidylinositol-4,5-bisphosphate 3-kinase catalytic subunit delta)
- PRKY (protein kinase Y-linked (pseudogene))
- SLC2A4 (solute carrier family 2 member 4)
- SOCS1 (suppressor of cytokine signaling 1)
- IRS4 (insulin receptor substrate 4)
- PHKA2 (phosphorylase kinase regulatory subunit alpha 2)
- SHC2 (SHC adaptor protein 2)
- PRKAA1 (protein kinase AMP-activated catalytic subunit alpha 1)
- GYS1 (glycogen synthase 1)
- PRKAR1B (protein kinase cAMP-dependent type I regulatory subunit beta)
- PHKG2 (phosphorylase kinase catalytic subunit gamma 2)
- PIK3R1 (phosphoinositide-3-kinase regulatory subunit 1)
- AKT3 (AKT serine/threonine kinase 3)
- EIF4EBP1 (eukaryotic translation initiation factor 4E binding protein 1)
- MAPK9 (mitogen-activated protein kinase 9)
- TSC1 (TSC complex subunit 1)
- RPS6KB1 (ribosomal protein S6 kinase B1)
- MAPK8 (mitogen-activated protein kinase 8)
- SOS1 (SOS Ras/Rac guanine nucleotide exchange factor 1)
- PFKM (phosphofructokinase, muscle)
- PDE3B (phosphodiesterase 3B)
- PRKAG1 (protein kinase AMP-activated non-catalytic subunit gamma 1)
- PPP1R3A (protein phosphatase 1 regulatory subunit 3A)
- PDPK1 (3-phosphoinositide dependent protein kinase 1)
- FASN (fatty acid synthase)
- PRKACA (protein kinase cAMP-activated catalytic subunit alpha)
- PRKACB (protein kinase cAMP-activated catalytic subunit beta)
- PFKL (phosphofructokinase, liver type)
- BRAF (B-Raf proto-oncogene, serine/threonine kinase)
- RPS6KB2 (ribosomal protein S6 kinase B2)
- CBLB (Cbl proto-oncogene B)
- PPP1R3C (protein phosphatase 1 regulatory subunit 3C)
- PRKAA2 (protein kinase AMP-activated catalytic subunit alpha 2)
- FLOT1 (flotillin 1)
- BAD (BCL2 associated agonist of cell death)
- MKNK2 (MAPK interacting serine/threonine kinase 2)
- PTPRF (protein tyrosine phosphatase receptor type F)
- PRKCZ (protein kinase C zeta)
- CALML3 (calmodulin like 3)
- PIK3R5 (phosphoinositide-3-kinase regulatory subunit 5)
- SHC1 (SHC adaptor protein 1)
- MAPK10 (mitogen-activated protein kinase 10)
- FLOT2 (flotillin 2)
- PPP1CB (protein phosphatase 1 catalytic subunit beta)
- ACACA (acetyl-CoA carboxylase alpha)
- PFKP (phosphofructokinase, platelet)
- PPP1CA (protein phosphatase 1 catalytic subunit alpha)
- PKLR (pyruvate kinase L/R)
- PTPN1 (protein tyrosine phosphatase non-receptor type 1)
- SH2B2 (SH2B adaptor protein 2)
- KRAS (KRas proto-oncogene, GTPase)
- LIPE (lipase E, hormone sensitive type)
- CALM1 (calmodulin 1)
- PRKACG (protein kinase cAMP-activated catalytic subunit gamma)
- PRKAB1 (protein kinase AMP-activated non-catalytic subunit beta 1)
- CBL (Cbl proto-oncogene)
- FOXO1 (forkhead box O1)
- PYGB (glycogen phosphorylase B)
- PRKAB2 (protein kinase AMP-activated non-catalytic subunit beta 2)
- PIK3R2 (phosphoinositide-3-kinase regulatory subunit 2)
- PIK3CG (phosphatidylinositol-4,5-bisphosphate 3-kinase catalytic subunit gamma)
- SHC4 (SHC adaptor protein 4)
- PRKAG3 (protein kinase AMP-activated non-catalytic subunit gamma 3)
- IKBKB (inhibitor of nuclear factor kappa B kinase subunit beta)
- PDE3A (phosphodiesterase 3A)
- RAF1 (Raf-1 proto-oncogene, serine/threonine kinase)
- G6PC1 (glucose-6-phosphatase catalytic subunit 1)
- PIK3CA (phosphatidylinositol-4,5-bisphosphate 3-kinase catalytic subunit alpha)
- MAPK3 (mitogen-activated protein kinase 3)
- IRS1 (insulin receptor substrate 1)
- MAP2K2 (mitogen-activated protein kinase kinase 2)
- TSC2 (TSC complex subunit 2)
- SOS2 (SOS Ras/Rho guanine nucleotide exchange factor 2)
- CRKL (CRK like proto-oncogene, adaptor protein)
- PRKAR1A (protein kinase cAMP-dependent type I regulatory subunit alpha)
- HRAS (HRas proto-oncogene, GTPase)
- RHEB (Ras homolog, mTORC1 binding)
- RHOQ (ras homolog family member Q)
- RPS6 (ribosomal protein S6)
- EXOC7 (exocyst complex component 7)
- CRK (CRK proto-oncogene, adaptor protein)
- PPARGC1A (PPARG coactivator 1 alpha)
- PPP1R3D (protein phosphatase 1 regulatory subunit 3D)
- PRKAG2 (protein kinase AMP-activated non-catalytic subunit gamma 2)
- ELK1 (ETS transcription factor ELK1)
- FBP2 (fructose-bisphosphatase 2)
- GSK3B (glycogen synthase kinase 3 beta)
- PIK3CB (phosphatidylinositol-4,5-bisphosphate 3-kinase catalytic subunit beta)
- SOCS3 (suppressor of cytokine signaling 3)
- CBLC (Cbl proto-oncogene C)
- NRAS (NRAS proto-oncogene, GTPase)
- PRKCI (protein kinase C iota)
- PPP1R3B (protein phosphatase 1 regulatory subunit 3B)
- FBP1 (fructose-bisphosphatase 1)
- MAP2K1 (mitogen-activated protein kinase kinase 1)
- INPP5D (inositol polyphosphate-5-phosphatase D)
- RAPGEF1 (Rap guanine nucleotide exchange factor 1)
- SOCS2 (suppressor of cytokine signaling 2)
- ARAF (A-Raf proto-oncogene, serine/threonine kinase)
- PHKB (phosphorylase kinase regulatory subunit beta)

Set: insulin signaling pathway
Insulin, the peptide hormone, secreted by the pancreatic beta cells, plays essential roles in glucose and energy homeostasis. Insulin signaling activates two main intracellular pathways to regulate carbohydrate and fat metabolism and to prompt glucose absorption in insulin sensitive tissues such as skeletal muscle and adipocytes. Deregulation of the pathway has been associated with a number of conditions, primarily diabetes. (Pathway Ontology, PW_0000143)
Link: http://www.genome.jp/kegg/pathway/hsa/hsa04910.html
